Disease: Leukoplakia, Hairy
Species: Homo sapiens
Database: DisGeNET, all sources
UMLS: C0206186
Class: Neoplastic Process

Score below 0.1, mostly text-mined (6):
PDLIM7, CREB1, DUT, IL10, KRT14, ABCB6
